Transcription factor: ZKSCAN4 (zinc finger with KRAB and SCAN domains 4)
Species: Homo sapiens
Database: ChEA3 tissue library, liver
Content: genes co-expressed with the factor in samples of this tissue

Co-expressed genes (300):
SAMD15, RPL6P27, ZKSCAN5, PGBD1, PARS2, MTNAP1, AREL1, ZNF222, ZBED8L, RHOQP1, MSANTD4, WDCP, ZNF79, ZXDA, CCDC121, ACTR8, CPSF3, VPS50, ZNF45, THAP12, AC084219.2, ZSCAN20, EED, PMS2, RP11-173A8.2,
RFXAP, INTS4, SUPT16H, RP1-179N16.3, ALKBH1, DDX20, UTP15, PDCD6IPP1, PPP1R8, ZSCAN26, CCDC43, FKBPL, LRR1, ZBTB9, ZNF416, ZSCAN12, TOPBP1, METTL13, PAQR3, FANCE, HS6ST1P1, MTX1LP, RWDD4P1, BORA, NEU3,
HEATR6, ZNF227, FXR1, MFN1, ANKRD13C, ZNF132, CHD8, TDP1, DCAF4, NUP93, PRPF39, TRIM67, FAM186B, CTD-3138B18.4, WDHD1, POLR3A, ZW10, YARS2, FAM20B, ZNF639, CNOT6LP1, NUDT4B, NUDT4P2, EIF3EP1, SNAPC2,
MAP6D1, R3HCC1L, ZKSCAN8P1, GDPD1, RP11-603B24.2, RBL1, LARS1, C10orf88, DDX1, SNRNP40, RAD54B, ZNF607, ZNF830, DDB1, DNAJC13, AC069282.6, RPL9P28, SYCE2, MSH2, TWNK, FANCM, CTD-2514C3.1, CDV3, ZSWIM3, TOE1,
RP4-714D9.4, MATN4, ASB14, NAA50, MAP3K7, CHST10, ACTG1P22, FBXO34, UBE2FP3, EEF1A1P19, CPAP, GTPBP8, POLR3F, RP11-136C24.3, KLHL2P1, RP11-340I6.6, RP11-347H15.2, RHOT1, RP11-488C13.1, SLC25A38P1, EFCAB14P1, NRF1, RHEBL1, SRPK1, RP11-665C16.1,
RBM17P1, CPLANE2, SLC31A1P1, ATP1B3P1, SAP18P2, CHTF8P1, FKBP4P2, DBR1, MTFR2, RP11-241F15.10, DOCK11P1, RP3-514P16.1, BRD7P2, HIGD1AP18, PHF6, SEPHS1P4, WDR82, ABC13-47656900H15.1, CA15P2, RP3-472M2.2, PPP1R42, IL6STP1, RP11-47G11.2, MAPK14, SLC7A6OS,
HECTD1, CTU2, RPS10P3, IARS1, SF3B1, ORC1, CTD-2666L21.3, ADCY7, CCT6A, NEMP1, AC126365.1, VIRMA, KARS1, EIF2A, POC5, FAM185BP, RP11-82K18.2, RTN3P1, FHP1, ARHGAP19, POLE2, GALC, UBQLN4P1, RP11-381E24.1, PUM1,
MKS1, SRP54, AC136616.1, SCML2, LARS2, ATF4P4, QRICH1, ZNF202, AC090602.2, PPP1CC, PLAA, RPSA, BLM, CDC25A, SPART, AP4E1, RP11-641C17.4, ZBTB6, EXOC2, LRPPRC, NUP205, ALKBH8, SPHAR, PPEF2, TTI1,
BLMH, SMG8, SLC30A6, RAB39B, EIF3B, WDR37, YARS1, AC005822.1, XRCC5, HSP90AA2P, RP11-454L9.2, PSMD1, COMMD2, SF3A3, WIPI2, PRORP, ZNF398, ATP7A, PDCL, ZSCAN9, BUD13, RPS15AP1, XPOT, SERBP1, IL9RP3,
CCDC112, URB2, MTND1P34, ZNF510, PPP4R3A, MRPS27, RBM15, FAM120A2P, TRIM62, ZNF317, GXYLT1P6, PMS2P9, ASTE1, FAF2, TRAIP, UBA5, PSMC1, HOATZ, WAPL, ANKRD54P1, XPO4, MIS18BP1, BRCA2, RASGEF1C, EIF3A,
ATP6V1A, TCP1, ZNF77, RP11-529F4.1, DDX55, PSEN1, BUB3, EXOC5, COPB2, ERICH6B, CBX3P2, VN1R81P, HEATR1, NUP133, AMBRA1, SUPT3H, RP11-18B3.3, MYNN, SART3, FAR1, HNRNPC, EIF2S1, CAND1, SF3B3, SENP3,
NSMAF, UTP20, RP11-216L13.17, CCDC136, CBX5P1, EIF2B5, ACTR5, SMARCAL1, ZNF225, CEP85, NEDD8-MDP1, MTA2, NUCLEOLIN, KDM1A, BTBD8, RPL7P21, RP11-290H9.2, PRR14L, USP24, ZNF304, RPS3A, TTC27, DCAF7, KHNYN, HIRA
